# SNU466

Organism: Homo sapiens
Source: Harmonizome dataset CCLE Cell Line Gene CNV Profiles
Set type: cell line
Association: gene-cell line associations by copy number variation of gene across cell lines
Measurement: copy number variation by microarray

cell line derived from central_nervous_system (Cancer Cell Line Encyclopedia)

High copy number (1129):
IQGAP2 MGAM CIMAP2 LOC100131257 PSMD13 CTDSPL TPO ARHGEF35 ARHGEF5 HS3ST2 NR4A3 LRP5L C11orf40 DUSP22 F2 KRT83 MGAT5 TGFBR3 ARHGEF34P OR2A7 ASL CRCP IRAG1-AS1 IRAG1 CACNA1B
SNORA22 CCT6A2P SNORD115-3 SNORD115-4 SNORD115-6 SNORD115-7 SNORD115-8 SNORD115-43 SNORD115-29 SNORD115-36 SNORD115-11 PMS2P5 STAG3L2 GTF2IRD2 NCF1 LINC01005 LOC493754 GUSB LINC00174 VKORC1L1 ZNF727 YWHAEP1 ZNF680 LOC641746 ZNF107
SNX29 SBDS TMEM248 COL18A1 GTF2IRD1P1 LRRTM4 RABGEF1 ZNF679 LIMK1 METTL27 CLDN4 CLDN3 ABHD11 BICDL3P MIR4284 ELN SPDYE7P TMEM270 MS4A6A EIF4H LAT2 MIR590 RFC2 MS4A6E VPS37D
ZNF735 CCT6A3P ZNF138 MIR3914-1 MIR3914-2 ZNF117 NSUN5P2 ZNF273 ERV3-1 MS4A4A ZNF736 POM121 STX1A DNAJC30 BUD23 RHBDD2 MIR4651 SNORA14A INTS4P2 TMEM120A POR MDH2 LOC441242 GTF2I CLIP2
SNORD115-10 SNORD115-5 SNORD115-9 SNORD115-12 MOXD2P SNORD109A SNORD109B STYXL1 PRSS1 LOC93432 KCTD7 MTRNR2L6 MLXIPL TBL2 BCL7B FZD9 BAZ1B CASTOR2 FKBP6 STAG3L3 NCF1B NCF1C GTF2IRD2B RCC1L MED26
CCL26 CCL24 TRIM50 GTF2IRD2P1 NSUN5 GTF2IRD1 LOC100287704 ZNF92 NPIPB5 SMG1P1 GALNT17 SPDYE5 STAG3L1 TRIM74 TRIM73 OTOAP1 POM121C NSUN5P1 MIR4435-2HG GNAT3 RNY4 HYAL6P HYAL4 WASL NDUFA5
IQUB LMOD2 ASB15 POT1 ZNF733P FDPSP2 DTX2 TAS2R16 RNF148 RNF133 SEMA3C JARID2 STAG3L4 PMS2P4 OR2A5 SLC13A1 MAGI2-AS3 PIP HGF SBDSP1 AGK OR2F1 OR6B1 OR2F2 PMS2P3
AHCYL2 LINC01098 OR2A25 OR2A2 OR2A12 OR2A14 TMEM229A FLJ40288 SPAM1 MIR490 LOC154872 GPR37 WDR91 CYREN TMEM140 STRA8 SLC13A4 STMP1 FAM180A TPI1P2 TNPO3 CHRM2 TSPAN33 SMO KIAA1549
ZC3HAV1L LOC349160 MTPN LUZP6 NUP205 LOC407835 ZC3HAV1 SRRM3 HSPB1 YWHAG SSC4D CNOT4 NOBOX ZP3 FEZF1 FEZF1-AS1 AGBL3 MIR4468 TAS2R40 TMEM139 CASP2 GSTK1 OR6V1 OR6W1P GNAI1
PTPRZ1 AASS NDUFB2 NDUFB2-AS1 ADCK2 KDM7A-DT PLXNA4 DENND2A PRSS37 OR9A4 FGL2 MKRN1 CLEC5A TAS2R4 TAS2R5 TAS2R3 TAS2R38 SSBP1 POMZP3 WEE2 DENND11 WEE2-AS1 RAB19 SLC37A3 AKR1B1
BPGM MRPS33 SLC35B4 CLEC2L KLRG2 FMC1 HIPK2 CCDC146 LRGUK LOC100129148 LUC7L2 FMC1-LUC7L2 IL1RN KDM7A STRIP2 PRSS58 GSAP GNAQ LOC100130880 CD36 CREB3L2 TMEM213 ATP6V0A4 TBXAS1 PTN
SVOPL DGKI EXOC4 TPK1 TAS2R41 FAM131B ZYX TAS2R60 EPHA1 CLCN1 AKR1B10 AKR1B15 TRIM24 OR9A2 IFT56 CALD1 CADPS2 AUTS2 PODXL UBN2 UPK3BL1 SOFU1 KEL TRPV5 EPHB6
TRPV6 ZNF800 MIR592 POLR2J2 GARIN1A LINC01000 KCP LOC100130705 ATP6V1F IRF5 CALU OPN1SW CCDC136 FLNC GARIN1B APTR RSBN1L PTPN12 GCC1 FSCN3 PAX4 ARF5 SYPL1 CDHR3 AKR1D1
SEMA3E METTL2B NAMPT WNT16 ANKRD30A LRRN3 TMEM60 PHTF2 MIR548F4 MIR129-1 LEP MIR593 IMPDH1 PRRT4 RBM28 TMEM132D CCDC88A CPA1 MIR335 MEST CEP41 MESTIT1 EFCAB10 CPA2 SSMEM1
CPA4 CPA5 RINT1 ATXN7L1 SMKR1 HILPDA PCLO DLD TPST1 MGC27345 LHFPL3-AS1 KLF14 KMT2E-AS1 TSGA13 COPG2 LINC-PINT SRPK2 RPL13AP17 MIR29A MIR29B1 ING3 CCDC71L SEMA3D TSPAN12 TMEM168
SEMA3A ZNF277 SND1-IT1 PARP12 CPED1 FAM3C LRRC4 SYK EIF3IP1 CALN1 LAMB1 LAMB4 KLHDC10 TMEM209 RASA4CP RNA5SP244 MIR183 MIR182 MIR96 SPDYE1 UBE2H NRF1 MKLN1 SLC26A3 CBLL1
PNPLA8 GIMAP6 GIMAP1 GIMAP5 TMEM176A TMEM176B GIMAP1-GIMAP5 AOC1 MIR3907 CRYGN WDR86-AS1 GBX1 WDR86 KCNH2 ABCB8 ASIC3 MIR671 ASB10 ABCF2 SMARCD3 CHPF2 NUB1 TMUB1 FASTK CDK5
LHFPL3-AS2 SLC4A2 ATG9B HBP1 LINC01004 NOS3 KMT2E STARD3NL CACNA2D1 NEUROD6 AOAH-IT1 XRCC2 RNF32 RNF32-DT LOC285889 LINC00244 MIR1200 COMT MIR153-2 AOAH MNX1 MNX1-AS1 LMBR1 NOM1 HERPUD2
SAMTOR LOC100506585 TMEM178B TYW1B GPR85 SMIM30 AGAP3 MIR595 MIR3654 ARMC10 NAPEPLD RPL19P12 PMPCB PPP1R3A ORAI2 MIR5090 MIR4467 ALKBH4 LRWD1 POLR2J PSMC2 DNAJC2 LOC100289561 MIR4285 SLC26A5
SPDYE6 PRKRIP1 ADCYAP1R1 FAM20A AQP1 GHRHR LRRC17 FBXL13 RELN CUL1 PIK3CG PRKAR2B MATCAP2 ANLN RHEB LSMEM1 IFRD1 UBE3C DNAJB6 POLR2J3 EEPD1 GARS1 LOC401320 GGCT NOD1
PRKAG2-AS1 PRKAG2 DKFZP586I1420 DTX2P1-UPK3BP1-PMS2P11 LINC02903 SLC26A4-AS1 DUS4L DNAJB9 THAP5 SLC26A4 BCAP29 COG5 GPR22 DOCK4 INMT CRHR2 INSIG1 GPR141 SFRP4 EPDR1 NME8 ACTR3B VPS41 SH2B2 LOC100630923
PAXIP1-AS2 CFAP144P1 LOC728743 RARRES2 REPIN1 LINC00996 ZNF775 LRRC61 ZBED10P GIMAP8 GIMAP4 GIMAP7 PAXIP1 PAXIP1-DT PPP1R17 HTR5A-AS1 CUX1 HTR5A CNPY1 EN2 DPY19L2P1 SEPTIN7 CHCHD3 PRR15 ESYT2
MIR5707 FKBP14 MTURN TAS2R39 PLEKHA8 MIR550A1 MIR550B1 SCRN1 NCAPG2 ZNRF2 LINC00689 INMT-MINDY4 MINDY4 ORC5 MYL10 EZH2 PRPS1L1 SNX13 ITPRID1 ZC3HC1 SND1 GALNT11 AMPH GALNTL5 SHH
LINC01003 FABP5P3 LOC401324 DPY19L1 MIR550A2 MIR550B2 LINC00997 ZNRF2P1 NPSR1-AS1 LSM5 NPSR1 LOC100130673 KCND2 AVL9 LOC541473 MOGAT3 VGF AP1S1 NAT16 FERD3L SERPINE1 MIR4653 ELMO1 LOC100506497 TRIL
TRIM56 WIPF3 MIR3666 FAM185A TRIM6 TRIM6-TRIM34 MPLKIP JAZF1-AS1 RASA4 LINC00957 PUS7 MUC12 DPY19L2P2 AEBP1 MIR4649 POLM MYL7 DBNL YKT6 PGAM2 POLD2 GCK DPY19L1P1 SPDYE2B SPDYE2
POU6F2-AS1 CDK13 PDIA4 TWIST1 LOC100506895 CPVL YAE1 LOC646999 RALA FOXP2 STK17A LINC00265 MIR3943 C7orf33 PSMA2 C7orf25 MRPL32 KRABD3 ZNF467 SSPOP PURB MIR4657 MUC17 OGDH SNORA9
SNHG15 MYO1G SNORA5A SNORA5C SNORA5B PMS2P9 GIMAP2 TBX20 TMED4 DDX56 COA1 NPC1L1 CAMK2B GRM8 LINC00469 NT5C3A PLOD3 FIS1 ZNHIT1 CLDN15 RP9P PDE1C UFSP1 SRRT TRIP6
EPHB4 SLC12A9 ACHE COXFA4 KBTBD2 IFT22 ZNF786 ZNF425 ZNF398 HOXA2 HOXA1 HOTAIRM1 VIPR2 ZNF746 ZNF777 ZNF783 ZNF212 ZNF282 LOC155060 BLVRA MRPS24 URGCP-MRPS24 URGCP TAX1BP1 ZNF767P
JAZF1 UBE2D4 POLR2J4 PPIA H2AZ2 NACAD FASTKD4 RAMP3 ZMIZ2 CREB5 POP7 CHN2 GLI3 ANKRD7 LOC100133091 LSM8 GNB2 GIGYF1 PILRB TFR2 PCOLCE MOSPD3 ACTL6B SAP25 LRCH4
PCOLCE-AS1 FBXO24 AGFG2 MSI2 MDFIC SNX10 BMPER RP9 CBX3 KIAA0087 HNRNPA2B1 LINC02860 LOC441204 PILRA PMS2P1 SPDYE3 NFE2L3 INHBA-AS1 SPACDR MEPCE PPP1R35 TSC22D4 NYAP1 ZCWPW1 INHBA
CRPPA-AS1 GPC2 PVRIG COPS6 TRAPPC14 CNPY4 GAL3ST4 CASTOR3P STAG3 MBLAC1 MIR4658 LAMTOR4 TAF6 AP4M1 SKAP2 MIR93 MIR106B MCM7 MIR25 HOXA13 HOXA11 HOXA11-AS HOTTIP ZKSCAN1 ATP6V0E2
ATP6V0E2-AS1 HOXA10 HOXA7 HOXA6 HOXA5 HOXA4 HOXA3 HOXA9 HOXA10-HOXA9 HOXA-AS3 MIR196B HOXA10-AS SEPTIN7P2 RNY5 ZNF3 ZSCAN21 ADCY1 SCIN IGFBP3 IGFBP1 TMEM106B ARL4A MGC72080 BZW2 ZNF862
KMT2C CDC14C PHF14 AZGP1P1 AZGP1 CCM2 MAGI2-AS2 TBC1D3C MEOX2 ATP5MF CPSF4 CTTNBP2 CLDN12 ATP5MF-PTCD1 PER3P1 PTCD1 BUD31 NUDCD3 GJC3 TRIM4 OR2AE1 GTPBP10 GRM3 ELAPOR2 MIR550A3
DPY19L2P3 ZNRF2P2 FKBP9 BHLHA15 TSPAN13 LMTK2 LINC02902 ASNS TEX47 MIR5692C2 CYP3A43 CYP3A4 EVX1 HIBADH VWC2 LINC00525 SOSTDC1 ANKMY2 AHR DYNC2I1 CAV2 CAV1 BRAF TES AGR2
ZKSCAN5 ZNF394 ZNF789 CFTR TFEC PKD1L1-AS1 HECW1 TMEM225B ZSCAN25 CYP3A5 CYP3A7 CYP3A7-CYP3A51P ZNF655 ZBED8L MIR148A STEAP1 DPY19L2P4 ST7-OT3 ST7-AS2 ASZ1 WNT2 EPO CFAP69 MIR5692A1 TMEM243
DMTF1 LOC646762 TP53TG1 PDAP1 NPY BRI3 SRI TECPR1 STEAP4 CROT RUNDC3B ZAN OSBPL3 TSPAN11 GSDME SLC25A40 PALS2 TNS3 HDAC9 STEAP2 KRT33B LRRC72 NPTX2 THSD7A SUN3
ABCB4 C7orf57 HUS1 ZPBP SPMIP7 AGR3 FZD1 SP4 CRPPA RPL23P8 SP8 ARPC1A ARPC1B ABCB5 CDK14 CYCS NPVF UPP1 SPMIP4 TMEM196 SAMD9 TAC1 ACTR3C VWDE DGKB
DBF4 BBS9 CDCA7L ST7-AS1 ST7-OT4 NUP42 PKD1L1 MIR3609 TMEM130 MTERF1 AKAP9 CYP51A1 MGC16142 RBM48 LRRD1 GATAD1 ANKIB1 KRIT1 PEX1 CAPZA2 FIGNL1 IKZF1 CLK2P1 FAM221A CCDC126
RPS2P32 TRA2A GPNMB MALSU1 HIP1 MACC1-AS1 IGF2BP3 MYH16 MACC1 KPNA7 ABCB1 POLR1F MIR3146 SAMD9L BAIAP2L1 DLX5 DLX6 DLX6-AS1 LOC100506178 IL6 EPHA1-AS1 TCAF1 TOMM7 SNORD93 SDHAF3
SEM1 HEPACAM2 HYCC1 ST7 TFPI2 GNGT1 DDC-AS1 DDC ABCA13 ITGB8 GNG11 DNAH11 VPS50 TARP LRRC69 ZNF804B BAHCC1 POM121L12 SMURF1 KLHL7 PSMG3 TFAMP1 PSMG3-AS1 LOC100506136 MIR4652
MIR489 MIR653 FAM133B CALCR RAPGEF5 COL1A2 BET1 MIR339 MET KLHL7-DT MICALL2 CDK6 INTS1 LOC154761 TRRAP MAFK TMEM184A MIOS RPA3 CNTNAP2 UMAD1 MRM2 CARD11 LOC100130849 NUDT1
SNX8 ADAM22 COBL GPR146 GPER1 ELFN1 MIR4655 MIR591 GRB10 EIF3B CHST12 SUGCT C1GALT1 STK31 AP5Z1 MIR4656 FOXK1 CASD1 ZFAND2A FLJ44511 PDGFA UNCX ZDHHC4 BRAT1 INTS15
ZNF853 ZNF12 AMZ1 TTYH3 GLCCI1 PDK4 PON1 COL26A1 PON2 PON3 ASB4 ICA1 MIR4648 LFNG PEG10 SGCE KIR2DL3 GET4 ADAP1 SUN1 MAD1L1 LOC442497 FOXL3-OT1 DNAAF5 GRID2IP
FAM220A RAC1 KDELR2 PRKAR1B RNF216P1 RADIL PAPOLB CYTH3 PMS2CL RBAKDN RBAK RBAK-RBAKDN TCTN2 COL28A1 STEAP1B MMD2 FAM20C KRTAP4-7 SLC25A13 MIR3147 DAGLB ZNF479 GUSBP10 NXPH1 AIMP2
EIF2AK1 USP42 OCM FAM157A SLC29A4 DYNC1I1 IQCE ZNF815P CHLSN CYP2W1 COX19 PPP1R9A WIPI2 LHFPL3 DKFZp434L192 ZNF716 GNA12 TNRC18 RNF216-IT1 PFKFB3 LOC650226 ACTB TBC1D3B FSCN1 MIR589
FBXL18 POU6F2 RNF216 PMS2

Low copy number (262):
IGF2R, GPR63, PHF20, CACNG4, CEP43, CFAP46, HDAC8, UNC93A, CEBPA, CEBPA-DT, CEBPG, SLC7A10, LRP3, GPATCH1, RHPN2, FAAP24, WFDC2, PIGT, NFAM1, NUDT19, TDRD12, RGS9BP, SLC7A9, EGFLAM, LMTK1,
PDCD5, LOC400684, ZNF507, DPY19L3, SYNE1, PEPD, DBNDD2, SYS1-DBNDD2, LINC03103, ALOX5, LOC100505835, LINC00906, PLEKHF1, POP4, C19orf12, UQCRFS1, HLA-DQB2, PHF21B, DNAH17, PTPN14, TSHZ3, VSTM2B, ANKRD27, ZNF536, URI1,
MYO19, SLC25A37, C9orf72, IFNK, IARS1, CEP89, PLD1, RETREG1, TALDO1, ELAVL2, MOB3B, EQTN, CTDP1, MAVS, ABCC1, LGSN, KANK1, XXYLT1, ST3GAL1, THADA, GPRC5A, PTP4A1, WDR88, GPR31, PTCH1,
ESRRG, BCL11B, TMEM132B, PHF3, HMHB1, MIR548A2, TCP10L2, CAMK1D, MLIP-IT1, CCR6, SLC25A51P1, FAM135A, SDHAF4, LMBRD1, GLT1D1, LOC100506422, COL9A1, SMAP1, CCNE1, NKAIN3, TEK, NDUFAF2, FGF19, MIR3939, CCND1,
LTO1, MYEOV, MIR3692, MYCT1, MTRF1L, FBXO5, VIP, LCA5, TOP6BL, RCE1, LRFN4, SLC29A2, B3GNT1, RIN1, BRMS1, ELOVL4, ADAT2, PEX3, FUCA2, HYMAI, SF3B5, CD248, RNASET2, HLA-DRB1, DOC2GP,
NDUFV1, NUDT8, ACY3, TBX10, GSTP1, SSH3, ANKRD13D, LINC01277, MIR4466, FGF4, LOC284395, ACTN3, RBM14, CCDC87, CDK2AP2, TMEM134, GPR152, RPS6KB2, PTPRCAP, CORO1B, CABP4, CABP2, CARNS1, CCS, ZDHHC24,
RBM4, RBM4B, RBM14-RBM4, SPTBN2, ALDH3B2, TPBG, IBTK, BBS1, NPAS4, TENT5A, LOC285740, LTV1, CNIH2, YIF1A, PACS1, TMEM151A, KLC2, RAB1B, TBC1D10C, TMEM242, MIR4465, RIPPLY2, CYB5R4, PPP1CA, RAD9A,
CLCF1, C11orf86, PC, NOX3, FGF3, TFB1M, CLDN20, RGS17, SERAC1, B3GAT2, CST6, SF3B2, BANF1, GAL3ST3, EIF1AD, CATSPER1, PITPNM1, AIP, C6orf58, RNF146, MTCL3, KIAA0408, PELI3, MRPL11, COL19A1,
GTF2H5, HDDC2, MIR3668, HEY2, LOC643623, GRK2, KDM2A, DPP3, STX7, TTK, PRSS35, TAAR5, TAAR3P, SNORD100, SLC18B1, RPS12, SNORA33, SNORD101, LINC00326, TAAR6, TAAR8, STX11, ZC2HC1B, MRGPRF, MAS1,
RSPO3, TBX18, MRAP2, RHOD, CITED2, POLD4, NHSL1-AS1, CCDC28A, CLVS2, SMPDL3A, FABP7, SART1, SYNJ2-IT1, SHISA9, LOC100132735, RNF217-AS1, CTSF, ECHDC1, RWDD2A, PGM3, HINT3, TRMT11, CNKSR3, TCF21, LINC01312,
VNN2, VNN3P, TAAR1, PLAGL1, TAAR2, TAAR9, MRGPRD, SNORA20, PNLDC1, MRPL18, TCP1, SNORA29
